Structure: anterior prostatic epithelium
Species: Mus musculus
Database: Alliance of Genome Resources curated wild-type expression
Identifier: EMAPA:29796
Parent terms: part of anterior prostate gland; part of prostate epithelium
Child terms with annotated genes: basal epithelium of anterior prostate (23)
Aspect: anatomical structure

Genes expressed here (24):
- Axin2 (axin 2): (TS28, RNA in situ)
- Cd24a (CD24a antigen): (TS28, RNA in situ)
- Cdh1 (cadherin 1): (TS28, RNA in situ)
- Dnmt1 (DNA methyltransferase 1): (TS28, RNA in situ)
- Dnmt3a (DNA methyltransferase 3A): (TS28, RNA in situ)
- Dnmt3b (DNA methyltransferase 3B): (TS28, RNA in situ)
- Foxa1 (forkhead box A1): (TS28, immunohistochemistry) PMID:15567715
- Kdm1a (lysine (K)-specific demethylase 1A): (TS28, RNA in situ)
- Lef1 (lymphoid enhancer binding factor 1): (TS28, RNA in situ)
- Lrp5 (low density lipoprotein receptor-related protein 5): (TS28, RNA in situ)
- Mki67 (antigen identified by monoclonal antibody Ki 67): (TS28, immunohistochemistry) PMID:21624358; (TS28, immunohistochemistry) PMID:10215624
- Nkx3-1 (NK3 homeobox 1): (TS28, RNA in situ) PMID:10215624; (TS28, RNA in situ); 1 more
- Rspo1 (R-spondin 1): (TS28, RNA in situ)
- Rspo4 (R-spondin 4): (TS28, RNA in situ)
- Sprr1a (small proline-rich protein 1A): (TS28, RNA in situ)
- Trp63 (transformation related protein 63): (TS28, immunohistochemistry) PMID:21624358
- Wif1 (Wnt inhibitory factor 1): (TS28, RNA in situ)
- Wnt10a (WNT family member 10A): (TS28, RNA in situ)
- Wnt10b (WNT family member 10B): (TS28, RNA in situ)
- Wnt16 (WNT family member 16): (TS28, RNA in situ)
- Wnt3a (WNT family member 3A): (TS28, RNA in situ)
- Wnt4 (WNT family member 4): (TS28, RNA in situ)
- Wnt6 (WNT family member 6): (TS28, RNA in situ)
- Wnt7b (WNT family member 7B): (TS28, RNA in situ)

Further genes annotated to more specific terms (1):
- Krt14 (keratin 14)
